Organism: Mus musculus
Source: Gene Ontology annotations
Aspect: molecular function
Evidence codes: IEA electronic annotation; ISO sequence orthology; ISS sequence or structural similarity

Genes annotated directly (3):
- Plscr3 (phospholipid scramblase 3): enables, ISS; IEA; ISO
- Plscr1 (phospholipid scramblase 1): enables, ISS; ISO
- Park7 (Parkinson disease (autosomal recessive, early onset) 7): enables, ISS; IEA; ISO

Genes annotated directly: enables, ISO (6):
Fn1 Gpx3 P2rx2 Plscr1l1 Plscr2 Txnrd1

GO term: mercury ion binding
Binding to a mercury ion (Hg2+).
Identifier: GO:0045340
Synonyms: Hg ion binding; mercury binding
Parent terms: is a transition metal ion binding
